Organism: Homo sapiens
Source: Harmonizome dataset Hub Proteins Protein-Protein Interactions
Set type: hub protein
Association: protein-hub protein associations from aggregated protein-protein interaction data
Measurement: association by data aggregation

Genes (60):
- EBP (EBP cholestenol delta-isomerase)
- ZMPSTE24 (zinc metallopeptidase STE24)
- CDIPT (CDP-diacylglycerol--inositol 3-phosphatidyltransferase)
- PLEKHF2 (pleckstrin homology and FYVE domain containing 2)
- CBR1 (carbonyl reductase 1)
- USP7 (ubiquitin specific peptidase 7)
- FHIP1B (FHF complex subunit HOOK interacting protein 1B)
- SELENOK (selenoprotein K)
- FGFR1 (fibroblast growth factor receptor 1)
- TRIM21 (tripartite motif containing 21)
- ATP6V1B1 (ATPase H+ transporting V1 subunit B1)
- NUP133 (nucleoporin 133)
- SELENOI (selenoprotein I)
- ADH1A (alcohol dehydrogenase 1A (class I), alpha polypeptide)
- SPAST (spastin)
- RTN2 (reticulon 2)
- KCNH7 (potassium voltage-gated channel subfamily H member 7)
- GET3 (guided entry of tail-anchored proteins factor 3, ATPase)
- KIF23 (kinesin family member 23)
- GRIN2B (glutamate ionotropic receptor NMDA type subunit 2B)
- UGCG (UDP-glucose ceramide glucosyltransferase)
- SLA2 (Src like adaptor 2)
- MCHR1 (melanin concentrating hormone receptor 1)
- CLPB (ClpB family mitochondrial disaggregase)
- SLC25A19 (solute carrier family 25 member 19)
- ORM2 (orosomucoid 2)
- CACNB3 (calcium voltage-gated channel auxiliary subunit beta 3)
- LSP1 (lymphocyte specific protein 1)
- NDC1 (NDC1 transmembrane nucleoporin)
- HDAC8 (histone deacetylase 8)
- NUP188 (nucleoporin 188)
- SPTLC1 (serine palmitoyltransferase long chain base subunit 1)
- REEP5 (receptor accessory protein 5)
- RO60 (Ro60, Y RNA binding protein)
- RPL13 (ribosomal protein L13)
- FA2H (fatty acid 2-hydroxylase)
- YWHAB (tyrosine 3-monooxygenase/tryptophan 5-monooxygenase activation protein beta)
- PROKR1 (prokineticin receptor 1)
- PEPD (peptidase D)
- SACM1L (SAC1 like phosphatidylinositide phosphatase)
- GPT2 (glutamic--pyruvic transaminase 2)
- GOT1 (glutamic-oxaloacetic transaminase 1)
- SURF4 (surfeit 4)
- PGM2 (phosphoglucomutase 2)
- CTSC (cathepsin C)
- FURIN (furin, paired basic amino acid cleaving enzyme)
- CNTNAP1 (contactin associated protein 1)
- CSNK2A1 (casein kinase 2 alpha 1)
- GPHA2 (glycoprotein hormone subunit alpha 2)
- PCSK2 (proprotein convertase subtilisin/kexin type 2)
- CAP2 (cyclase associated actin cytoskeleton regulatory protein 2)
- WBP1 (WW domain binding protein 1)
- MSMO1 (methylsterol monooxygenase 1)
- NUP107 (nucleoporin 107)
- NUP85 (nucleoporin 85)
- BCL2L1 (BCL2 like 1)
- DNM1 (dynamin 1)
- SPSB1 (splA/ryanodine receptor domain and SOCS box containing 1)
- SSH1 (slingshot protein phosphatase 1)
- RPN2 (ribophorin II)

Gene list: RTN1
reticulon 1. This gene belongs to the family of reticulon encoding genes. Reticulons are associated with the endoplasmic reticulum, and are involved in neuroendocrine secretion or in membrane trafficking in neuroendocrine cells. This gene is considered to be a specific marker for neurological diseases and cancer, and is a potential molecular target for therapy. Alternative splicing results in multiple transcript variants. [provided by RefSeq, Jul 2011] (NCBI Entrez Gene Database, 6252)
Link: http://www.ncbi.nlm.nih.gov/gene/6252
